Relations of Homo sapiens INPP4B in MSigDB transcription factor motif sets, through Pathway Commons

INPP4B has its expression controlled by CDC5L; FOXJ2; ONECUT1; POU3F1.